# amino acid biosynthetic process

Organism: Homo sapiens
Source: Gene Ontology annotations
Aspect: biological process
Evidence codes: TAS traceable author statement

The chemical reactions and pathways resulting in the formation of amino acids, organic acids containing one or more amino substituents.

Genes annotated directly (1):
- PAH (phenylalanine hydroxylase): involved in, TAS PMID:3856322

Further genes annotated to more specific terms (54):
- CAD (carbamoyl-phosphate synthetase 2, aspartate transcarbamylase, and dihydroorotase)
- OAT (ornithine aminotransferase)
- HAO1 (hydroxyacid oxidase 1)
- CARNS1 (carnosine synthase 1)
- SHMT2 (serine hydroxymethyltransferase 2)
- GLUD1 (glutamate dehydrogenase 1)
- CPS1 (carbamoyl-phosphate synthase 1)
- CBS (cystathionine beta-synthase)
- PCBD1 (pterin-4 alpha-carbinolamine dehydratase 1)
- DPYD (dihydropyrimidine dehydrogenase)
- SEPSECS (Sep (O-phosphoserine) tRNA:Sec (selenocysteine) tRNA synthase)
- NOXRED1 (NADP dependent oxidoreductase domain containing 1)
- GAD1 (glutamate decarboxylase 1)
- GGT1 (gamma-glutamyltransferase 1)
- GLS (glutaminase)
- PSAT1 (phosphoserine aminotransferase 1)
- SRR (serine racemase)
- PHGDH (phosphoglycerate dehydrogenase)
- NIT2 (nitrilase family member 2)
- SEPHS1 (selenophosphate synthetase 1)
- GOT1L1 (glutamic-oxaloacetic transaminase 1 like 1)
- PYCR1 (pyrroline-5-carboxylate reductase 1)
- MRI1 (methylthioribose-1-phosphate isomerase 1)
- ASS1 (argininosuccinate synthase 1)
- OTC (ornithine transcarbamylase)
- ASL (argininosuccinate lyase)
- PSPH (phosphoserine phosphatase)
- AGXT2 (alanine--glyoxylate aminotransferase 2)
- GAD2 (glutamate decarboxylase 2)
- GOT2 (glutamic-oxaloacetic transaminase 2)
- ALDH18A1 (aldehyde dehydrogenase 18 family member A1)
- MTRR (5-methyltetrahydrofolate-homocysteine methyltransferase reductase)
- PYCR2 (pyrroline-5-carboxylate reductase 2)
- BHMT (betaine--homocysteine S-methyltransferase)
- MTHFD1 (methylenetetrahydrofolate dehydrogenase, cyclohydrolase and formyltetrahydrofolate synthetase 1)
- GPT2 (glutamic--pyruvic transaminase 2)
- SHMT1 (serine hydroxymethyltransferase 1)
- FOLH1B (folate hydrolase 1B (pseudogene))
- ASNS (asparagine synthetase (glutamine-hydrolyzing))
- FOLH1 (folate hydrolase 1)
- NAGS (N-acetylglutamate synthase)
- ASPA (aspartoacylase)
- MTHFR (methylenetetrahydrofolate reductase)
- AGXT (alanine--glyoxylate aminotransferase)
- MTR (5-methyltetrahydrofolate-homocysteine methyltransferase)
- CTH (cystathionine gamma-lyase)
- UPB1 (beta-ureidopropionase 1)
- GLUL (glutamate-ammonia ligase)
- BHMT2 (betaine--homocysteine S-methyltransferase 2)
- SEPHS2 (selenophosphate synthetase 2)
- DAO (D-amino acid oxidase)
- PYCR3 (pyrroline-5-carboxylate reductase 3)
- GOT1 (glutamic-oxaloacetic transaminase 1)
- GLUD2 (glutamate dehydrogenase 2)

Identifier: GO:0008652
Synonyms: amino acid anabolism; amino acid biosynthesis; amino acid formation; amino acid synthesis; cellular amino acid biosynthetic process
Parent terms: is a amino acid metabolic process; is a biosynthetic process
Child terms with annotated genes: alanine biosynthetic process (1); L-ornithine biosynthetic process (1); aspartate family amino acid biosynthetic process (13); serine family amino acid biosynthetic process (11); pyruvate family amino acid biosynthetic process (1); glutamate family amino acid biosynthetic process (17); GABA biosynthetic process (2); L-selenocysteine biosynthetic process (3); L-citrulline biosynthetic process (4); beta-alanine biosynthetic process (2); carnosine biosynthetic process (1); amino acid salvage (5); D-serine biosynthetic process (2); erythrose 4-phosphate/phosphoenolpyruvate family amino acid biosynthetic process (2)
